# XTP diphosphatase activity

Organism: Dictyostelium discoideum
Source: Gene Ontology annotations
Aspect: molecular function
Evidence codes: IBA biological aspect of ancestor; IEA electronic annotation

Catalysis of the reaction: XTP + H2O = XMP + H+ + diphosphate.

Genes annotated directly (1):
- itpa (inosine triphosphatase): enables, IBA; IEA

Identifier: GO:0036222
Synonyms: XTP pyrophosphohydrolase activity; XTPase activity
Parent terms: is a nucleoside triphosphate diphosphatase activity
